Phenotype: adult fruitless aSP-b (female) neuron
Species: Drosophila melanogaster
Database: FlyBase phenotype annotations (phenotypic class, or the anatomical structure affected)
Description: Adult female fruitless neuron that develops from neuroblast SMPad2 (Ito et al., 2013; Yu et al., 2013). There are approximately 10 of these cells per hemisphere, with their somas in the pars intercerebralis (Lee et al., 2000; Cachero et al., 2010).
Identifier: FBbt:00110451
Synonyms: adult female fruitless aSP1 neuron; female aSP-b neuron; female fru-aSP1 neuron
Parent terms: is a adult fruitless aSP-b neuron; part of female organism

Genes whose perturbation gives this phenotype (1):
- fru (fruitless): fru<M> PMID:24440391
